Organism: Homo sapiens
Source: Enrichr library DisGeNET
Set type: genes associated with a disease
Resource: https://www.disgenet.org

Genes (11):
CHD7, DIAPH1, DMXL2, LARS2, MIR96, MYO3A, PEX11B, SERPINB6, SLC52A2, SLC52A3, TBC1D24

Gene list: Progressive hearing impairment
